Organism: Candida albicans SC5314
Source: Gene Ontology annotations
Aspect: molecular function
Evidence codes: IEA electronic annotation

Genes annotated directly: contributes to, IEA (4):
CAALFM_C110920WA CAALFM_C401910WA CAALFM_C404510WA TFC4

GO term: chromatin insulator sequence binding
Binding to a chromatin insulator sequence, a DNA sequence that prevents enhancer-mediated activation or repression of transcription.
Identifier: GO:0043035
Parent terms: is a chromatin DNA binding
